# SNHG12

Organism: Homo sapiens
Source: miEAA, NPInter precursor

microRNAs (13):
hsa-mir-150, hsa-mir-6838, hsa-mir-451a, hsa-mir-320a, hsa-mir-107, hsa-mir-448, hsa-mir-222, hsa-mir-181d, hsa-mir-196a-2, hsa-mir-216b, hsa-mir-98, hsa-mir-6807, hsa-mir-181c
